GO term: negative regulation of macrophage inflammatory protein 1 alpha production
Species: Sus scrofa
Database: Gene Ontology annotations
Description: Any process that stops, prevents, or reduces the frequency, rate, or extent of production of macrophage inflammatory protein 1 alpha.
Identifier: GO:0071641
Synonyms: negative regulation of CCL3 production; negative regulation of chemokine (C-C motif) ligand 3 production; negative regulation of MIP-1a production
Parent terms: is a negative regulation of chemokine production; is a regulation of macrophage inflammatory protein 1 alpha production
Regulates: negatively regulates macrophage inflammatory protein-1 alpha production
Aspect: biological process
Evidence codes: IEA electronic annotation

Genes annotated directly (1):
- ARG2 (arginase 2): involved in, IEA
